GO term: cellular response to osmotic stress
Species: Gallus gallus
Database: Gene Ontology annotations
Description: Any process that results in a change in state or activity of a cell (in terms of movement, secretion, enzyme production, gene expression, etc.) as a result of a stimulus indicating an increase or decrease in the concentration of solutes outside the organism or cell.
Identifier: GO:0071470
Synonyms: cellular osmotic response; cellular osmotic stress response
Parent terms: is a response to osmotic stress; is a cellular response to chemical stress; is a cellular response to abiotic stimulus
Child terms with annotated genes: osmosensory signaling pathway (3); cellular response to salt stress (3); cellular hyperosmotic response (5); cellular hypotonic response (4)
Aspect: biological process
Evidence codes: IEA electronic annotation

Genes annotated directly (3):
- LRRC8D (leucine rich repeat containing 8 family member D): involved in, IEA
- NLK (nemo like kinase): involved in, IEA
- TRPV4 (transient receptor potential cation channel subfamily V member 4): involved in, IEA

Further genes annotated to more specific terms (11):
- AQP1 (aquaporin 1)
- AQP5 (aquaporin 5)
- ATP1A1 (ATPase Na+/K+ transporting subunit alpha 1)
- CAPN3 (calpain 3)
- MYLK (myosin light chain kinase)
- RCSD1 (RCSD domain containing 1)
- SLC4A11 (solute carrier family 4 member 11)
- STK39 (serine/threonine kinase 39)
- TRPV3 (transient receptor potential cation channel subfamily V member 3)
- WNK1 (WNK lysine deficient protein kinase 1)
- YBX3 (Y-box binding protein 3)
